GO term: cis-Golgi network membrane
Species: Caenorhabditis elegans
Database: Gene Ontology annotations
Description: The lipid bilayer surrounding any of the compartments that make up the cis-Golgi network.
Identifier: GO:0033106
Synonyms: cis Golgi network membrane
Parent terms: is a bounding membrane of organelle; part of cis-Golgi network
Aspect: cellular component
Evidence codes: IBA biological aspect of ancestor

Genes annotated directly (1):
- trpp-3 (Trafficking protein particle complex subunit 3 homolog): is active in, IBA
